Organism: Homo sapiens
Source: Harmonizome dataset HuGE Navigator Gene-Phenotype Associations
Set type: phenotype
Association: gene-phenotype associations by automated GWAS curation
Measurement: genetic association by text-mining

Genes (32):
- ADH1B (alcohol dehydrogenase 1B (class I), beta polypeptide)
- ADH1C (alcohol dehydrogenase 1C (class I), gamma polypeptide)
- AGT (angiotensinogen)
- ALDH2 (aldehyde dehydrogenase 2 family member)
- CCK (cholecystokinin)
- CCKAR (cholecystokinin A receptor)
- CCKBR (cholecystokinin B receptor)
- CD14 (CD14 molecule)
- CHI3L1 (chitinase 3 like 1)
- CTLA4 (cytotoxic T-lymphocyte associated protein 4)
- CYP2E1 (cytochrome P450 family 2 subfamily E member 1)
- GSTA1 (glutathione S-transferase alpha 1)
- GSTM1 (glutathione S-transferase mu 1)
- GSTM3 (glutathione S-transferase mu 3)
- GSTP1 (glutathione S-transferase pi 1)
- GSTT1 (glutathione S-transferase theta 1)
- HFE (homeostatic iron regulator)
- IL10 (interleukin 10)
- IL1A (interleukin 1 alpha)
- IL1B (interleukin 1 beta)
- IL1RN (interleukin 1 receptor antagonist)
- IL6 (interleukin 6)
- MTHFR (methylenetetrahydrofolate reductase)
- NAT2 (N-acetyltransferase 2)
- NFE2L2 (NFE2 like bZIP transcription factor 2)
- PNPLA3 (patatin like domain 3, 1-acylglycerol-3-phosphate O-acyltransferase)
- SERPINA1 (serpin family A member 1)
- SOD2 (superoxide dismutase 2)
- SPP1 (secreted phosphoprotein 1)
- TGFB1 (transforming growth factor beta 1)
- TLR4 (toll like receptor 4)
- TNF (tumor necrosis factor)

Gene set: Liver Diseases, Alcoholic
